regulation of translation in response to endoplasmic reticulum stress
Macaca mulatta, Gene Ontology annotations

Modulation of the frequency, rate or extent of translation as a result of endoplasmic reticulum stress.

Identifier: GO:0036490
Synonyms: regulation of translation in response to ER stress
Parent terms: is a regulation of translation in response to stress; part of response to endoplasmic reticulum stress
Child terms with annotated genes: regulation of translation initiation in response to endoplasmic reticulum stress (3); positive regulation of translation in response to endoplasmic reticulum stress (5); negative regulation of translation in response to endoplasmic reticulum stress (2)
Aspect: biological process
Evidence codes: IEA electronic annotation

Genes annotated directly (2):
- PPP1R15A (protein phosphatase 1 regulatory subunit 15A): involved in, IEA
- EIF2S1 (eukaryotic translation initiation factor 2 subunit alpha): involved in, IEA

Further genes annotated to more specific terms (6):
- DDX3X (DEAD-box helicase 3 X-linked)
- DNAJC3 (DnaJ heat shock protein family (Hsp40) member C3)
- EIF4G1 (eukaryotic translation initiation factor 4 gamma 1)
- NCK1 (NCK adaptor protein 1)
- NCK2 (NCK adaptor protein 2)
- SESN2 (sestrin 2)
